Organism: Homo sapiens
Source: Enrichr library Virus-Host PPI P-HIPSTer 2020
Set type: human proteins that interact, or are predicted to interact, with a virus or viral protein
Resource: http://phipster.org/

Genes (51):
AP2A1, APP, ATM, BAG3, BRCA1, CCND1, CD8A, CDK2, CNDP2, CSNK2A1, CTNNB1, CUL3, ELAVL1, EP300, ESR1, FN1, GRB2, GSK3B, HSPA4, HSPA5, HSPA8, PFAS, PPP2R1A, PPP2R1B, RB1,
RBL1, RBL2, SFN, SRC, STAT1, STAT3, SUMO2, TERF1, TERF2, TK1, TP53, TP63, TP73, TRIB3, TRIM28, UBC, UBD, VARS1, VCAM1, VCP, YWHAB, YWHAE, YWHAG, YWHAH, YWHAQ,
YWHAZ

Set: WU Polyomavirus large T antigen
